Organism: Homo sapiens
Source: DGIdb

Targets (4):
- AR (androgen receptor): DTC
- CYP1A2 (cytochrome P450 family 1 subfamily A member 2): DTC
- VDR (vitamin D receptor): DTC
- HSPA5 (heat shock protein family A (Hsp70) member 5): DTC

Compound: DI-TERT-BUTYLHYDROQUINONE
